Organism: Xenopus laevis
Source: Alliance of Genome Resources disease annotations
Evidence codes: IEA electronic annotation

Associated genes (2):
- vdr.S (vitamin D receptor S homeolog): implicated via orthology, IEA based on VDR (Hsa)
- vdr.L (vitamin D receptor L homeolog): implicated via orthology, IEA based on VDR (Hsa)

Further genes annotated to more specific terms (28):
arvcf.L arvcf.S casr.S ccnd1.L ccnd1.S cdc73.L cdc73.S dvl1.L dvl1.S eng.L eng.S gata3.L gata3.S gcm2.L gcm2.S men1.L myc.L myc.S ptgs2.L ptgs2.S tbce.L tbx1.L tbx1.S tnfrsf11b.L tnfrsf11b.S
trpv6.L ufd1.L ufd1.S

Disease: parathyroid gland disease
An endocrine system disease that is located in the parathyroid gland.
Identifier: DOID:11201
Synonyms: disease of parathyroid glands; Parathyroid Disease; parathyroid diseases; Parathyroid Disorder; parathyroid disorders
Parent terms: is a endocrine system disease
Child terms with annotated genes: hypoparathyroidism (14); hyperparathyroidism (19); Parathyroid Neoplasms (2)
